Gene set: histamine biosynthetic process (GO:0001694)
Species: Drosophila melanogaster
Database: FlyEnrichr library GO Biological Process GeneRIF
Set type: genes linked to the term through PubMed papers that mention both

Genes (11):
- AANATL7 (Arylalkylamine N-acetyltransferase-like 7)
- Syn (Synapsin)
- tant (tantalus)
- twz (tiwaz)
- tgo (tango)
- b (black)
- e (ebony)
- Fic (Fic domain-containing protein)
- 192347
- CarT (Carcinine transporter)
- TfAP-2 (Transcription factor AP-2)
